Relations of Homo sapiens DBF4 in MSigDB transcription factor motif sets, through Pathway Commons

DBF4 has its expression controlled by E4F1; FOXN1; HNF1A; PAX3; SOX9.